Pallidum, ventral region
Mus musculus (genes given as human orthologs), Harmonizome dataset Allen Brain Atlas Adult Mouse Brain Tissue Gene Expression Profiles

Set type: tissue
Association: gene-tissue associations by differential expression of gene across tissues
Measurement: gene expression by in situ hybridization

High expression (162):
PAPOLB, SYDE2, LMO1, LHX6, ZNF189, WNT3A, MAGI3, WDPCP, CCDC154, ENTPD1, MYBPH, SLC22A1, NANOS1, MTERF1, CYP3A7, SYCE1, TNNI1, PSAPL1, ACER3, AZI2, ELFN1, SLC34A3, PCDHGA7, HIRIP3, CLIP4,
PBLD, SMG5, FLJ22184, MEGF10, NDRG4, TACR1, OTOP3, INSYN2A, GBX1, TCERG1, NUP93, PARP3, PPP1R2, PRSS46P, CLDND2, GET3, GPRIN3, PRKAR2B, BCR, NR1I3, YRDC, PDE10A, UQCRC1, PLEC, PTF1A,
HEXB, SH3RF2, DNAI1, RASD2, RGS9, CHMP1B, DRD1, SYTL5, MMP12, OTOF, RAD54L2, ARL13B, ACSL5, PDYN, ADORA2A, TRIM50, WNT2, PARD3, GUCY1A1, DLX6, TMEM65, CCDC9B, NINL, CGA, STRN,
ARFGAP2, NGFR, CHRM4, VWC2L, HTR7, SERPINA9, RIC8B, OCM, CALR3, PMEL, DRD5, RFC1, SLC1A7, HHIPL1, MBD3, SERTAD4, GNAL, AREL1, MRGPRX2, GPR83, REM2, CFAP206, SLPI, INF2, GPR152,
SNX25, EYA2, DDB2, EFHC2, NUSAP1, CETN2, SLC39A2, TMEM213, SFTPD, NPHP1, DRD2, RIOK2, PNPLA1, SELPLG, STAR, KAZN, MN1, DRD3, ZBTB39, NCAPH, CD5, GPR6, ADCY4, TNFAIP6, TBC1D16,
HLTF, GCNT3, CACNA2D3, RASGRP2, EDN1, GARIN1B, SLC25A53, TOMM70, GPR88, GAD2, CNTNAP2, LCK, CDO1, PPWD1, ZBED3, MYL6B, PIRT, AKAP1, MIA2, RPS6KA4, SLC4A11, KLHL10, FIS1, COX15, SLC32A1,
EPS8L1, ZBTB14, FLRT3, LOC728637, TTC29, LHFPL4, ELMOD1, TBC1D8, PRRT4, RNF122, SH2D5, RAD17

Low expression (250):
TERB2, TERF2, SCGB3A1, KDM4C, UBQLN3, SLC7A13, SH2D4A, CBLN3, CASP8AP2, LOC102723899, C12orf71, SLC2A2, TUBAL3, TTC38, KRT6B, ABCG8, NUP133, TBX22, ADGRV1, MED22, CFLAR, NEK8, VSIG10, SSUH2, CLEC18B,
FAM8A1, FGF17, PSTPIP1, KICS2, TBC1D8B, SLC67A1, CACNA1S, PIN1, ZDHHC16, MYO1E, SLC9A3, ASB5, USP53, OR5I1, ITGA8, UAP1L1, BEST1, UBXN11, CIB3, GK5, ZBTB4, TUBD1, NMNAT1, CDHR4, NID1,
TG, PPFIBP2, PIGH, SH2D4B, TMEM150C, MYB, NBEAL2, RGSL1, GXYLT1, GRM2, AGRP, RHBDF1, USP35, PSME3, PRDM5, BHLHE23, FSIP1, LIG3, MYOF, H3C15, PUS7L, LRRD1, TMEM181, ZNF519, OR52B2,
OR4B1, CD84, PLXDC1, ATM, PRSS58, AXDND1, RHBG, OSTN, ANXA11, AIFM3, UQCR11, S100A4, GFRAL, HSH2D, ZNF567, ANXA9, POLR2A, ICMT, ARFIP1, VAMP3, BMAL1, RDH16, KLRB1, LAPTM4A, RHOF,
MGME1, LEPR, EPHB3, C16orf90, DAND5, SMCO2, ADAMTSL2, BACH2, INTU, MAVS, MARCHF1, ANXA4, LIPH, TINAGL1, GPR179, MSRB3, PRPF40B, NOL4, CYP2C9, RNF144A, CIB4, NSUN6, VSTM4, IGFBP5, ADAMTS2,
ZMAT2, FTH1, IQCK, PSD4, GP6, COG5, CUBN, DDX3X, RPS10, SLC38A12, PIGC, SPOPL, MARVELD3, ACADM, PDPN, C17orf67, CLINT1, JAK3, LYG2, COL5A3, ALDH7A1, SUN3, FGF13, CRKL, LGI4,
ANTXRL, ARHGAP17, FGF16, AK4, KAT8, TNFAIP8, CEBPG, SLC16A9, TYMP, TEX30, TRPV1, SLC22A4, HACD4, BCL2A1, RHPN1, CASQ1, CLDN17, RABGAP1, ACP3, LILRB3, LIF, SALL3, KCNJ3, RIMS4, C1QTNF9B,
CEP57, DECR2, PCDHGA2, OSR1, TMPRSS11E, CD34, LGALS1, UTP3, NAP1L3, CHEK2, DNASE1L1, C8orf76, TGS1, HOXC4, WDR77, GBP6, TAF6L, PCDHAC1, VIT, CEP72, VPS13A, GJB5, GTF2A1, CNRIP1, RP1,
DLC1, SEPTIN2, HEATR5A, HEMK1, C4orf17, NOL10, DMXL1, PPP1R13B, BLZF1, FBXW8, RIN3, SALL4, OR6K2, SNN, IFT54, TMEM232, SGPL1, SSNA1, TBC1D12, PGC, VPS13B, MCM2, ZNF780B, CDK5RAP2, KCTD21,
IL1R2, HIPK3, OOSP2, TAF12, FAM169A, GLIS3, TMEM95, EGFLAM, CFAP221, CAVIN4, REL, CCDC90B, SNRNP35, CCDC28B, LOC100507656, RHOJ, KNL1, MYBPC1, CRACR2B, PNLIPRP1, MAPK15, PCGF5, JADE3, RIBC2, ZNHIT2
